PD179480
Homo sapiens, Probes & Drugs

Targets (4):
- OPRD1 (opioid receptor delta 1): cellular pActivity 5.43
- OPRK1 (opioid receptor kappa 1): cellular pActivity 4.87
- OPRL1 (opioid related nociceptin receptor 1): cellular pActivity 6.79
- OPRM1 (opioid receptor mu 1): cellular pActivity 4.67
